Organism: Homo sapiens
Source: Harmonizome dataset CTD Gene-Disease Associations
Set type: disease
Association: gene-disease associations by manual literature curation
Measurement: association by literature curation

Genes (20):
- EDNRA (endothelin receptor type A)
- MMP2 (matrix metallopeptidase 2)
- MECOM (MDS1 and EVI1 complex locus)
- CYP2A6 (cytochrome P450 family 2 subfamily A member 6)
- RASSF2 (Ras association domain family member 2)
- EGFR (epidermal growth factor receptor)
- WIF1 (Wnt inhibitory factor 1)
- TNFRSF19 (TNF receptor superfamily member 19)
- TYMP (thymidine phosphorylase)
- TP53 (tumor protein p53)
- RGS1 (regulator of G protein signaling 1)
- MGMT (O-6-methylguanine-DNA methyltransferase)
- SOD2 (superoxide dismutase 2)
- PMAIP1 (phorbol-12-myristate-13-acetate-induced protein 1)
- CD44 (CD44 molecule (IN blood group))
- TYMS (thymidylate synthetase)
- XRCC5 (X-ray repair cross complementing 5)
- CDKN1A (cyclin dependent kinase inhibitor 1A)
- MCL1 (MCL1 apoptosis regulator, BCL2 family member)
- ABCC5 (ATP binding cassette subfamily C member 5)

Set: Nasopharyngeal Neoplasms
Link: http://ctdbase.org/detail.go?type=disease&acc=MESH:D009303
